# Muscular edema

Organism: Homo sapiens
Source: Human Phenotype Ontology gene annotations

Genes with this phenotype in their diseases (1):
- DYSF (dysferlin): Dysferlin-related limb-girdle muscular dystrophy R2 (ORPHA:268, occasional)

Identifier: HP:0100748
Synonyms: Muscular oedema
Parent terms: is a Edema; is a Abnormal skeletal muscle morphology
